Organism: Mus musculus
Source: CellMarker 2.0
Tissue: Ascending aorta
Condition: normal

Marker genes (2):
- Tbx20 (T-box 20): experiment (PMID 34587758)
- Npy (neuropeptide Y): experiment (PMID 34587758)

Cell type: Neural crest cell, Ascending aorta
Cell Ontology: CL:0000693
Papers: Vascular Smooth Muscle Cell Subpopulations and Neointimal Formation in Mouse Models of Elastin Insufficiency. Arteriosclerosis, thrombosis, and vascular biology 2021 (PMID 34587758)
